sphingoid metabolic process
Candida albicans SC5314, Gene Ontology annotations

The chemical reactions and pathways involving sphingoids, any of a class of compounds comprising sphinganine and its homologues and stereoisomers, and derivatives of these compounds.

Identifier: GO:0046519
Synonyms: sphingoid base metabolic process; sphingoid base metabolism; sphingoid metabolism
Parent terms: is a sphingolipid metabolic process
Child terms with annotated genes: sphingosine metabolic process (5); sphingoid biosynthetic process (6); sphingoid catabolic process (1)
Aspect: biological process
Evidence codes: IMP mutant phenotype

Genes annotated directly (1):
- RTA2 (phospholipid-translocating ATPase): acts upstream of or within, IMP PMID:19002381

Further genes annotated to more specific terms (7):
- SUR2 (sphingosine hydroxylase)
- CAALFM_CR08640CA (serine C-palmitoyltransferase)
- CAALFM_C201660CA (uncharacterized protein)
- LCB2 (serine C-palmitoyltransferase)
- DES1 (Des1p)
- LCB4 (sphinganine kinase)
- CAALFM_C401090CA (uncharacterized protein)
